# Nucleotide metabolism

Organism: Rattus norvegicus
Source: Reactome, Enrichment Map gene sets
Note: members projected from human orthologs

Genes (93):
- Entpd5 (ectonucleoside triphosphate diphosphohydrolase 5)
- Ak2 (adenylate kinase 2)
- Adsl (adenylosuccinate lyase)
- Nt5m (5',3'-nucleotidase, mitochondrial)
- Entpd8 (ectonucleoside triphosphate diphosphohydrolase 8)
- Dpyd (dihydropyrimidine dehydrogenase)
- Ada (adenosine deaminase)
- Impdh2 (inosine monophosphate dehydrogenase 2)
- Aprt (adenine phosphoribosyl transferase)
- Ampd1 (adenosine monophosphate deaminase 1)
- Nudt9 (nudix hydrolase 9)
- Tk2 (thymidine kinase 2)
- Entpd3 (ectonucleoside triphosphate diphosphohydrolase 3)
- Dctd (dCMP deaminase)
- Upp1 (uridine phosphorylase 1)
- Hprt1 (hypoxanthine phosphoribosyltransferase 1)
- Nudt16 (nudix hydrolase 16)
- Tymp (thymidine phosphorylase)
- Cad (carbamoyl-phosphate synthetase 2, aspartate transcarbamylase, and dihydroorotase)
- Glrx (glutaredoxin)
- Xdh (xanthine dehydrogenase)
- Paics (phosphoribosylaminoimidazole carboxylase and phosphoribosylaminoimidazolesuccinocarboxamide synthase)
- Rrm2b (ribonucleotide reductase regulatory TP53 inducible subunit M2B)
- Ak5 (adenylate kinase 5)
- Nme3 (NME/NM23 nucleoside diphosphate kinase 3)
- Cda (cytidine deaminase)
- Atic (5-aminoimidazole-4-carboxamide ribonucleotide formyltransferase/IMP cyclohydrolase)
- Gmps (guanosine monophosphate synthase)
- Ak6 (adenylate kinase 6)
- Adprm (ADP-ribose/CDP-alcohol diphosphatase, manganese-dependent)
- Adk (adenosine kinase)
- Gda (guanine deaminase)
- Txn1 (thioredoxin 1)
- Txnrd1 (thioredoxin reductase 1)
- Dut (deoxyuridine triphosphatase)
- Umps (uridine monophosphate synthetase)
- Dpys (dihydropyrimidinase)
- Nme2 (NME/NM23 nucleoside diphosphate kinase 2)
- Ak9 (adenylate kinase 9)
- Ampd3 (adenosine monophosphate deaminase 3)
- Ak7 (adenylate kinase 7)
- Gsr (glutathione-disulfide reductase)
- Dguok (deoxyguanosine kinase)
- Nudt1 (nudix hydrolase 1)
- Nt5c3a (5'-nucleotidase, cytosolic IIIA)
- Entpd7 (ectonucleoside triphosphate diphosphohydrolase 7)
- Samhd1 (SAM and HD domain containing deoxynucleoside triphosphate triphosphohydrolase 1)
- Rrm1 (ribonucleotide reductase catalytic subunit M1)
- Nudt5 (nudix hydrolase 5)
- Gmpr2 (guanosine monophosphate reductase 2)
- Nt5c1a (5'-nucleotidase, cytosolic IA)
- Pfas (phosphoribosylformylglycinamidine synthase)
- Entpd4 (ectonucleoside triphosphate diphosphohydrolase 4)
- Nt5e (5' nucleotidase, ecto)
- Ak4 (adenylate kinase 4)
- Guk1 (guanylate kinase 1)
- Dck (deoxycytidine kinase)
- Gmpr (guanosine monophosphate reductase)
- Rrm2 (ribonucleotide reductase regulatory subunit M2)
- Nme1 (NME/NM23 nucleoside diphosphate kinase 1)
- Nt5c (5', 3'-nucleotidase, cytosolic)
- Tyms (thymidylate synthetase)
- Ak8 (adenylate kinase 8)
- Impdh1 (inosine monophosphate dehydrogenase 1)
- Ppat (phosphoribosyl pyrophosphate amidotransferase)
- Entpd1 (ectonucleoside triphosphate diphosphohydrolase 1)
- Dtymk (deoxythymidylate kinase)
- Pudp (pseudouridine 5'-phosphatase)
- Entpd2 (ectonucleoside triphosphate diphosphohydrolase 2)
- Uck2 (uridine-cytidine kinase 2)
- Ctps2 (CTP synthase 2)
- Nudt13 (nudix hydrolase 13)
- Nt5c1b (5'-nucleotidase, cytosolic IB)
- Cmpk1 (cytidine/uridine monophosphate kinase 1)
- Pnp (purine nucleoside phosphorylase)
- Uck1 (uridine-cytidine kinase 1)
- Adss1 (adenylosuccinate synthase 1)
- Ak1 (adenylate kinase 1)
- Dnph1 (2'-deoxynucleoside 5'-phosphate N-hydrolase 1)
- Nudt15 (nudix hydrolase 15)
- Adss2 (adenylosuccinate synthase 2)
- Nt5c2 (5'-nucleotidase, cytosolic II)
- Gart (phosphoribosylglycinamide formyltransferase, phosphoribosylglycinamide synthetase, phosphoribosylaminoimidazole synthetase)
- Upb1 (beta-ureidopropionase 1)
- Itpa (inosine triphosphatase)
- Entpd6 (ectonucleoside triphosphate diphosphohydrolase 6)
- Ampd2 (adenosine monophosphate deaminase 2)
- AC112350.1
- Nudt18 (nudix hydrolase 18)
- Ctps1 (CTP synthase 1)
- Uckl1 (uridine-cytidine kinase 1-like 1)
- Upp2 (uridine phosphorylase 2)
- Dhodh (dihydroorotate dehydrogenase)

Identifier: 10183887
